Organism: Homo sapiens
Source: MSigDB 2026.2.Hs, GO cellular component

Members (10):
MOSPD2 OSBPL10 OSBPL1A OSBPL9 PDZD8 STARD3 STARD3NL TMCC1 VAPA ZFYVE27

Gene list: GOCC_ENDOPLASMIC_RETICULUM_ENDOLYSOSOMAL_MEMBRANE_CONTACT_SITE
endoplasmic reticulum-endolysosomal membrane contact site
Exact source: GO:7770088
